Disease: 2-aminoadipic 2-oxoadipic aciduria
Species: Homo sapiens
Database: Rat Genome Database disease ontology annotations
Description: An amino acid metabolic disorder characterized by defects in L-lysine degradation resulting in variable neurological symptoms but in many cases patients are asymptomatic that has material basis in homozygous or compound heterozygous mutation in the DHTKD1 gene on chromosome 10p14.
Identifier: DOID:0111453
Synonyms: 2-ketoadipic aciduria; AAKAD; alpha-aminoadipic aciduria; alpha-aminoadipic and alpha-ketoadipic aciduria; aminoadipic aciduria; AMOXAD
Parent terms: is a autosomal recessive disease; is a amino acid metabolic disorder
Evidence codes: IAGP association of genotype and phenotype; ISS sequence or structural similarity

Genes annotated directly (1):
- DHTKD1 (dehydrogenase E1 and transketolase domain containing 1): IAGP from ClinVar; IAGP from OMIM; IAGP from ClinVar PMID:16199547; 8 more
